human papillomavirus 8: curated Gene Ontology annotations
Source: UniProt-GOA
Evidence codes: IPI physical interaction; ISS sequence or structural similarity

host cell cytoplasm (cellular component, GO:0030430)
- E4 (Protein E4): located in, ISS

host cell nucleus (cellular component, GO:0042025)
- E4: located in, ISS
- P0DOD2 (Protein E8^E2C): located in, ISS

protein binding (molecular function, GO:0005515)
- E2 (Regulatory protein E2): enables, IPI with UniProtKB:Q09472 PMID:12368347; enables, IPI with UniProtKB:P17676 PMID:12692227; enables, IPI with UniProtKB:P49715 PMID:12692227
